zolpidem
Rattus norvegicus, DrugCentral

Targets (17):
- Gabre (gamma-aminobutyric acid type A receptor subunit epsilon): pKi 7.6; ion channel
- Gabra4 (gamma-aminobutyric acid type A receptor subunit alpha 4): pKi 7.6; ion channel
- Gabrg1 (gamma-aminobutyric acid type A receptor subunit gamma 1): pKi 7.6; ion channel
- Gabra1 (gamma-aminobutyric acid type A receptor subunit alpha 1): pKi 7.3; ion channel
- Gabrg3 (gamma-aminobutyric acid type A receptor subunit gamma 3): pKi 7.6; ion channel
- Gabra2 (gamma-aminobutyric acid type A receptor subunit alpha 2): pKi 6.12; ion channel
- Gabrp (gamma-aminobutyric acid type A receptor subunit pi): pKi 7.6; ion channel
- Gabrb1 (gamma-aminobutyric acid type A receptor subunit beta1): pKi 7.6; ion channel
- Tspo (translocator protein): pIC50 5.33; membrane receptor
- Gabra5 (gamma-aminobutyric acid type A receptor subunit alpha 5): pKi 7.46; ion channel
- Gabrq (gamma-aminobutyric acid type A receptor subunit theta): pKi 7.6; ion channel
- Gabrb3 (gamma-aminobutyric acid type A receptor subunit beta 3): pKi 7.6; ion channel
- Gabra6 (gamma-aminobutyric acid type A receptor subunit alpha6): pKi 7.6; ion channel
- Gabrg2 (gamma-aminobutyric acid type A receptor subunit gamma 2): pKi 7.6; ion channel
- Gabrb2 (gamma-aminobutyric acid type A receptor subunit beta 2): pKi 7.6; ion channel
- Gabrd (gamma-aminobutyric acid type A receptor subunit delta): pKi 7.6; ion channel
- Gabra3 (gamma-aminobutyric acid type A receptor subunit alpha 3): pKi 7.6; ion channel
